microRNA set: formyltetrahydrofolate dehydrogenase activity (GO:0016155)
Species: Homo sapiens
Database: miEAA, GO Annotations indirect mature

microRNAs (10):
- hsa-miR-7108-5p
- hsa-miR-660-3p
- hsa-miR-4474-3p
- hsa-miR-6727-3p
- hsa-miR-1306-5p
- hsa-miR-6730-3p
- hsa-miR-1976
- hsa-miR-6747-3p
- hsa-miR-5087
- hsa-miR-4722-3p
